# lung epithelial cell differentiation

Organism: Homo sapiens
Source: Gene Ontology annotations
Aspect: biological process
Evidence codes: IEA electronic annotation; ISS sequence or structural similarity; NAS non-traceable author statement

The process in which a relatively unspecialized cell acquires specialized features of an epithelial cell that contributes to the epithelium of the lung.

Genes annotated directly (2):
- ASCL1 (achaete-scute family bHLH transcription factor 1): involved in, NAS PMID:12858003
- GRHL2 (grainyhead like transcription factor 2): involved in, ISS; IEA

Further genes annotated to more specific terms (3):
- WFDC2 (WAP four-disulfide core domain 2)
- LTA4H (leukotriene A4 hydrolase)
- NFIB (nuclear factor I B)

Identifier: GO:0060487
Parent terms: is a epithelial cell differentiation; is a lung cell differentiation; part of lung epithelium development
Child terms with annotated genes: club cell differentiation (2); type I pneumocyte differentiation (2); type II pneumocyte differentiation (1); lung ciliated cell differentiation (1)
